# ULIPRISTAL

Organism: Homo sapiens
Source: Probes & Drugs

Targets (4):
- PGR (progesterone receptor): partial agonist, antagonist, modulator; biochemical pActivity 8.35; cellular pActivity 9.7; drug target
- OPRM1 (opioid receptor mu 1): biochemical pActivity 4.65
- AR (androgen receptor): biochemical pActivity 7.52
- ESR1 (estrogen receptor 1): biochemical pActivity 5.03
